Cholangiocarcinoma
Homo sapiens, miEAA, HMDD precursor

microRNAs (52):
hsa-mir-106a, hsa-mir-106b, hsa-mir-122, hsa-mir-124-1, hsa-mir-124-2, hsa-mir-126, hsa-mir-141, hsa-mir-144, hsa-mir-146a, hsa-mir-148a, hsa-mir-150, hsa-mir-151a, hsa-mir-152, hsa-mir-155, hsa-mir-17, hsa-mir-181c, hsa-mir-18a, hsa-mir-191, hsa-mir-192, hsa-mir-199b, hsa-mir-19a, hsa-mir-19b-1, hsa-mir-200a, hsa-mir-200b, hsa-mir-200c,
hsa-mir-203a, hsa-mir-205, hsa-mir-20a, hsa-mir-21, hsa-mir-210, hsa-mir-214, hsa-mir-22, hsa-mir-221, hsa-mir-222, hsa-mir-224, hsa-mir-25, hsa-mir-26a-1, hsa-mir-26a-2, hsa-mir-26b, hsa-mir-29a, hsa-mir-30e, hsa-mir-34a, hsa-mir-370, hsa-mir-373, hsa-mir-383, hsa-mir-429, hsa-mir-433, hsa-mir-483, hsa-mir-494, hsa-mir-605,
hsa-mir-92a-1, hsa-mir-92b
